Gene list: PPARA (human)
Species: Homo sapiens
Database: Enrichr library TRANSFAC and JASPAR PWMs
Set type: genes with a predicted binding motif of a transcription factor near the promoter
Resource: http://jaspar.genereg.net/html/DOWNLOAD/

Genes (271):
RARA FCGR2B SMIM3 SLC51A JRKL PF4 OR52K2 NFE2 MAGEC1 TCIRG1 USP19 ZC3H7A AGPAT3 ZNF280D C2CD2 KRT5 MARK3 IGIP NR2F6 SH3D19 PRDX4 PDE4DIP FAM169A UBL5 PLAAT4
FGF1 ZFYVE27 GLRA4 PPP3CA APOL6 ITIH1 SWSAP1 SLC7A11 C20orf202 INKA1 NUP155 CD93 CREB5 HUS1B POTEM S100A4 KIAA0232 GDF7 CATSPERT F8 MGAT4A DCAF6 CCDC180 MAGED4 BCAR1
SFXN4 ST8SIA4 TIMM13 MATN3 UMODL1 TAF9 CSPG4 IGFBP1 LHX3 CFAP92 TIMP1 COMP ATXN7L1 NBAS APOA5 CDS1 LOC390940 ACE ARL6 SLC43A3 ACSF2 ITFG2 DICER1 ATMIN LDB3
DHX29 APOA1 CD59 RCE1 FAM24B WDR17 SLC13A5 CCDC68 PODXL2 FAAP20 FCSK POTEE DNAJB8 ADA HSD17B13 GAL3ST3 EBF2 EPS8L2 PLCG1 UGT2B4 NPIPB3 LRRC59 CEP295 TMED10 RETREG1
SSTR3 MARK2 CMC4 RAD17 RP1L1 MAST4 WDR54 DALRD3 KDM5A SGCD DUSP22 LIPJ RIPOR2 UGT1A9 PSMB8 ZSCAN25 ARHGAP5 ZNF221 MTCP1 CMPK2 GALNS PC PITPNM3 ROPN1 KCNMB4
NLGN4Y TCF20 C4orf46 TCOF1 RAB3D GDA CBFB MTMR8 OPALIN COL21A1 POTEH CRACD SETMAR CCT8L2 LOC100132247 ADGRG1 MAGED4B SOAT1 CPT1B RP1 SPTLC3 IL9R SUPT3H ALAS1 COL13A1
MCFD2 HS3ST5 CPLX4 CSF2RB RARRES1 NDUFV3 CAMP DNASE2B INTS4 PKP4 UBR1 OR51I2 SERPINA1 C14orf180 INSL3 EIF3I ASPH CYP21A2 PNISR CPT2 RILP ROPN1B ACOT7 HERC1 LINC03124
ANKRD9 COG5 KLF12 MIOS GM2A PALLD SELENOI IGSF11 CYP7A1 FCGR2C SIGLEC8 ANKK1 SLC25A53 TTI1 OBP2A TERT GPR85 SP6 FAM20A EMC10 SLC50A1 AVPR1A LDLRAD3 GLCE PRMT8
C10orf120 SPATC1 ELAVL4 UPF2 GNS MORN1 APOM BHMT2 FADS2 XKR5 LRP8 GPR39 ANOS1 APLF CFAP65 MYRIP HRK EEF1AKMT3 OPRPN DENND2D PLA2G2A PTPRE IBTK FIGNL1 TNFRSF10D
SF3B2 PAPPA PAK1 DLG4 C15orf32 BAZ1B MYO1G FOLH1B UBA5 ZSCAN18 RPS3A GPT ARMC9 AEBP2 HDGFL2 PRDM9 GCC2 HMGCS2 IAPP TMOD1 PICK1 PFKFB3 RELT HIF3A SMIM14
SPINK7 PTMS PRPF4 POTEG ANKRD53 SMC1B MPC2 NRL USP24 CPO CIBAR2 FBXO24 TUBB8 SYCE3 RUFY2 FBXL6 MUC20 ASL ZFPM1 PFDN1 KCNA4
